GO term: riboflavin synthase complex
Species: Candida parapsilosis CDC317
Database: Gene Ontology annotations
Description: An flavoprotein that catalyzes the reaction the breakdown of dimethyl(ribityl)lumazine to form riboflavin and ribitylamino-amino-dihydroxypyrimidine.
Identifier: GO:0009349
Parent terms: is a transferase complex
Aspect: cellular component
Evidence codes: IEA electronic annotation

Genes annotated directly (1):
- RIB4 (lumazine synthase): part of, IEA
